# translation initiation ternary complex (GO:0044207)

Organism: Mus musculus
Source: miEAA, GO Annotations indirect mature

microRNAs (22):
mmu-miR-1187, mmu-miR-1839-5p, mmu-miR-196a-5p, mmu-miR-196b-5p, mmu-miR-297a-5p, mmu-miR-297b-5p, mmu-miR-297c-5p, mmu-miR-329-3p, mmu-miR-331-5p, mmu-miR-344d-3p, mmu-miR-344e-3p, mmu-miR-362-3p, mmu-miR-410-3p, mmu-miR-466a-5p, mmu-miR-466e-5p, mmu-miR-466f-3p, mmu-miR-466i-3p, mmu-miR-466m-3p, mmu-miR-466o-3p, mmu-miR-466p-5p, mmu-miR-467f, mmu-miR-669f-3p
